GO term: alcohol dehydrogenase [NAD(P)+] activity
Species: Sus scrofa
Database: Gene Ontology annotations
Description: Catalysis of the reaction: an alcohol + NAD(P)+ = an aldehyde or ketone + NAD(P)H + H+.
Identifier: GO:0018455
Parent terms: is a oxidoreductase activity, acting on the CH-OH group of donors, NAD or NADP as acceptor
Child terms with annotated genes: alcohol dehydrogenase (NAD+) activity (20); alcohol dehydrogenase (NADP+) activity (31)
Aspect: molecular function
Evidence codes: IEA electronic annotation

Genes annotated directly: enables, IEA (6):
CBR1, CBR3, LOC100622246, LOC110256480, LOC110256481, LOC110256483

Further genes annotated to more specific terms (40):
A0A287APX3, A0A287B476, A0A287BB58, A0A287BRI4, A0A8W4FJK6, ADH1C, ADH4, ADH5, ADHFE1, AKR1A1, AKR1B1, AKR1C1, AKR1C2, AKR1C3, AKR1D1, AKR1E2, AKR7A2, CBR2, DCXR, DHRS3, DHRS4, DHRS7, DHRS9, HSD17B6, KCNAB1,
KCNAB3, LOC100512656, LOC100512795, LOC100626199, MIOX, RDH10, RDH11, RDH12, RDH13, RDH14, RDH16, RDH5, RDH8, SDR9C7, SORD
